Curated Gene Ontology annotations of one organism
Evidence codes: EXP inferred from experiment

extracellular region (cellular component, GO:0005576)
- P0DJ31 (Potassium channel toxin alpha-KTx 23.1): located in, EXP PMID:22622363; located in, EXP PMID:22540187

Organism: Vaejovis smithi
